progressive familial intrahepatic cholestasis 3
Danio rerio, Alliance of Genome Resources disease annotations

A progressive familial intrahepatic cholestasis characterized by autosomal recessive inheritance of intrahepatic cholestasis and elevated serum GGT1 activity that has material basis in mutation in the ABCB4 gene on chromosome 7q21.12.

Identifier: DOID:0070223
Synonyms: ABCB4-related intrahepatic cholestasis; low gamma-GT familial intrahepatic cholestasis; MDR3 Deficiency; PFIC3; progressive familial intrahepatic cholestasis 3 (PFIC 3); progressive familial intrahepatic cholestasis 3 (PFIC3)
Parent terms: is a autosomal recessive disease; is a progressive familial intrahepatic cholestasis
Evidence codes: IEA electronic annotation

Associated genes (1):
- abcb4 (ATP binding cassette subfamily B member 4): implicated via orthology, IEA based on ABCB4 (Hsa)
